Methylenetetrahydrofolate Reductase Deficiency (MTHFRD)
Homo sapiens, SMPDB, Enrichment Map gene sets

Identifier: SMP0000340

Genes (16):
- MTHFR (methylenetetrahydrofolate reductase)
- IL4I1 (interleukin 4 induced 1)
- MAT2B (methionine adenosyltransferase 2 non-catalytic beta subunit)
- MSRB2 (methionine sulfoxide reductase B2)
- CHDH (choline dehydrogenase)
- MAT2A (methionine adenosyltransferase 2A)
- SRM (spermidine synthase)
- MTAP (methylthioadenosine phosphorylase)
- BHMT (betaine--homocysteine S-methyltransferase)
- DNMT1 (DNA methyltransferase 1)
- CBS (cystathionine beta-synthase)
- CTH (cystathionine gamma-lyase)
- SHMT1 (serine hydroxymethyltransferase 1)
- MARS1 (methionyl-tRNA synthetase 1)
- MSRB3 (methionine sulfoxide reductase B3)
- AMD1 (adenosylmethionine decarboxylase 1)
